# positive regulation of protein localization to membrane

Organism: Homo sapiens
Source: Gene Ontology annotations
Aspect: biological process
Evidence codes: IC inferred by curator; IDA direct assay; IEA electronic annotation; IMP mutant phenotype; ISS sequence or structural similarity; TAS traceable author statement

Any process that activates or increases the frequency, rate or extent of protein localization to membrane.

Genes annotated directly (9):
- AP2B1 (adaptor related protein complex 2 subunit beta 1): involved in, IEA
- DSG3 (desmoglein 3): involved in, IMP PMID:31835537
- FYN (FYN proto-oncogene, Src family tyrosine kinase): involved in, TAS (has input MAPT; causally upstream of neuron projection development) PMID:28386764
- NECAB2 (N-terminal EF-hand calcium binding protein 2): involved in, IDA PMID:19694902
- PDZK1 (PDZ domain containing 1): involved in, IMP PMID:29752999
- PIK3CA (phosphatidylinositol-4,5-bisphosphate 3-kinase catalytic subunit alpha): involved in, IDA PMID:28676499
- PKP1 (plakophilin 1): involved in, IMP PMID:31835537; IEA
- PRKN (parkin RBR E3 ubiquitin protein ligase): involved in, IC (has input RAB7A) PMID:26911690; IMP (has input VPS35; has input SNX1) PMID:26911690
- SLC5A3 (solute carrier family 5 member 3): acts upstream of or within, ISS (has input NCF1; occurs in cardiac muscle cell)

Further genes annotated to more specific terms (81):
PRKCE, ZDHHC5, TNF, SQSTM1, CIB1, PTPN9, LARGE1, CNPY4, EPHA3, SPTBN1, DSG1, SORBS1, RAMP3, LAMB1, AKT1, CLIP3, AGR2, RHOG, EPHA2, MIR223, LGALS3, NLGN2, LAMC1, ITGB1, DPP10,
PPP1R9B, PLS1, CLN3, SSH1, PRKACA, GIT1, STAC3, TNFAIP6, IFNG, STX4, ARHGEF16, DAG1, ANXA13, NRXN1, PRKCI, ZDHHC8, RACK1, PPFIA1, PDPK1, LRP4, GPER1, EZR, ARF6, DLG1, ITGA3,
WNT3A, ZDHHC2, ATP2B4, KIF5B, PRNP, CD81, EFCAB7, PIK3R1, LAMA1, STAC, RAB11A, PRKCH, RANGRF, ACSL3, RAB11FIP2, MUSK, WNK3, VIL1, AKAP5, ATP2C1, STX3, CNST, STAC2, CACNG2, TREM2,
LRP1, MESD, EGFR, PGRMC1, EPHB2, NKD2

Identifier: GO:1905477
Synonyms: positive regulation of protein localisation in membrane; positive regulation of protein localization in membrane; up regulation of protein localisation in membrane; up regulation of protein localization in membrane; up regulation of protein localization to membrane; up-regulation of protein localisation in membrane
Parent terms: is a positive regulation of cellular process; is a positive regulation of protein localization; is a regulation of protein localization to membrane
Regulates: positively regulates protein localization to membrane
Child terms with annotated genes: positive regulation of protein localization to plasma membrane (66); positive regulation of protein localization to ciliary membrane (1); positive regulation of receptor clustering (14); positive regulation of t-SNARE clustering (1); positive regulation of protein localization to basolateral plasma membrane (1)
